microRNA set: chromosome separation (GO:0051304)
Species: Mus musculus
Database: miEAA, GO Annotations indirect mature

microRNAs (1):
mmu-miR-136-5p
